Disease: Parathyroid carcinoma
Species: Homo sapiens
Database: Orphanet rare diseases and associated genes
Description: A rare endocrine tumor characterized by a malignant neoplasm derived from parathyroid parenchymal cells, localized in one of the normally located parathyroid glands or other sites where parathyroid tissue may be present. Signs and symptoms are predominantly due to excess secretion of parathyroid hormone, with marked hypercalcemia and renal and bone involvement. In rare cases, the tumor may be non-functioning and only present as a palpable mass in the neck region. Recurrent laryngeal nerve paralysis is also observed. The tumor can occur sporadically or on a genetic background. The extent of invasion of adjacent structures positively correlates with the development of recurrent or metastatic disease.
Identifier: ORPHA:143
Parent terms: is a Rare parathyroid tumor; is a Rare hyperparathyroidism

Associated genes (1):
- CDC73 (cell division cycle 73): disease-causing somatic mutation(s), PMID:14585940 PMID:15719375
